# multiple epiphyseal dysplasia 7

Organism: Xenopus tropicalis
Source: Alliance of Genome Resources disease annotations
Evidence codes: IEA electronic annotation

A multiple epiphyseal dysplasia that has material basis in homozygous mutation in the CANT1 gene on chromosome 17q25.

Associated genes (1):
- cant1 (calcium activated nucleotidase 1): implicated via orthology, IEA based on CANT1 (Hsa)

Identifier: DOID:0070302
Synonyms: EDM7
Parent terms: is a autosomal recessive disease; is a multiple epiphyseal dysplasia
